Organism: Homo sapiens
Source: Harmonizome dataset NURSA Protein Complexes
Set type: protein complex
Association: protein-protein complex associations by identification of protein in complex recovered using IP-MS
Measurement: protein complex by immuno-precipitation followed by mass spectrometry

Genes (98):
ACTG1 ACTG2 ACTL6A AHDC1 BABAM2 BRCC3 BRD8 C4B CCAR2 CCP110 CCT2 CEP97 DDB1 DDX17 DMAP1 DPH5 DSG1 DSP EEF1A1 EEF1G EMSY EP400 EPC1 EPC2 EPRS1
ETV6 FLNA GATAD2B GUSB HAUS6 HECTD3 HNRNPM HNRNPU HSP90AA1 HSP90AB1 HSPA1B HSPA1L HSPA2 HSPA5 HSPA6 HSPA8 HSPB1 KARS1 KDM5A LMNA LOC126987 MAD1L1 MAP7D3 MASTL MBTD1
MKI67 MORF4L1 MORF4L2 MRGBP NCOR1 NPM1 NUCLEOLIN NUMA1 PAICS PCBP1 PCBP2 PHF12 RACGAP1 RBM39 RFC2 RIF1 RPL13 RPL14 RPLP0 RPS3 RPS6KA2 RUVBL1 RUVBL2 SEPTIN2 SF3B1
SF3B3 SIN3B SMARCC2 SP1 TFE3 TJP1 TOP2A TP53BP1 TRIM28 TRPS1 TRRAP TUBA1C TUBA3E TUBB TUBB2A TUBB4B TUBB6 UBE4B UIMC1 VIM VPS72 WIZ XRCC6

Gene list: BL8633 (MASTL)
